Organism: Homo sapiens
Source: miEAA, NPInter mature

microRNAs (4):
- hsa-miR-3126-3p
- hsa-miR-3133
- hsa-miR-629-3p
- hsa-miR-9-3p

microRNA set: RGPD2
